Phenotype: increased brain weight
Species: Mus musculus
Database: Mouse Genome Informatics, Mammalian Phenotype annotations of single-gene genotypes
Description: greater than average weight of the brain
Identifier: MP:0002176
Synonyms: high brain weight
Parent terms: is a increased brain size; is a abnormal brain weight

Genes whose perturbation gives this phenotype (44):
- Adipor2 (adiponectin receptor 2): Adipor2<tm1Dgen>/Adipor2<tm1Dgen> PMID:17327425
- Akt3 (Akt serine/threonine kinase 3): Akt3<Nmf350>/Akt3<Nmf350> PMID:21159799; Akt3<Nmf350>/Akt3<+> PMID:21159799
- anx (anorexia): anx/anx PMID:6595305
- Arhgap44 (Rho GTPase activating protein 44): Arhgap44<Gt(RRZ340)Byg>/Arhgap44<Gt(RRZ340)Byg> PMID:26969129; Arhgap44<Gt(RRZ340)Byg>/Arhgap44<+> PMID:26969129
- Cd81 (CD81 antigen): Cd81<tm1Lvy>/Cd81<tm1Lvy> PMID:12357429
- Cdkn1a (cyclin dependent kinase inhibitor 1A): Cdkn1a<tm1Tyj>/Cdkn1a<tm1Tyj> PMID:15469964
- Cdkn1b (cyclin dependent kinase inhibitor 1B): Cdkn1b<tm1Ako>/Cdkn1b<tm1Ako> PMID:15469964
- Chd8 (chromodomain helicase DNA binding protein 8): Chd8<tm2.1Kei>/Chd8<+> PMID:27602517; Chd8<tm1Kei>/Chd8<+> PMID:27602517
- Cyp11b1 (cytochrome P450, family 11, subfamily b, polypeptide 1): Cyp11b1<tm1Chjk>/Cyp11b1<tm1Chjk> PMID:19029289
- Ddit3 (DNA-damage inducible transcript 3): Ddit3<tm1Aki>/Ddit3<tm1Aki> PMID:16716308
- Fads1 (fatty acid desaturase 1): Fads1<tm1.1(KOMP)Vlcg>/Fads1<tm1.1(KOMP)Vlcg>
- Ghr (growth hormone receptor): Ghr<tm1Mwat>/Ghr<tm1Mwat> PMID:15601831; Ghr<tm2Mwat>/Ghr<tm2Mwat> PMID:15601831; Ghr<tm1Jjk>/Ghr<tm1Jjk> PMID:15601831; 2 more
- Gpld1 (glycosylphosphatidylinositol specific phospholipase D1): Gpld1<tm1.1(KOMP)Vlcg>/Gpld1<tm1.1(KOMP)Vlcg>
- Gpr85 (G protein-coupled receptor 85): Gpr85<tm1Mima>/Gpr85<tm1Mima> PMID:18413613
- Hirip3 (HIRA interacting protein 3): Hirip3<tm1.1(KOMP)Mbp>/Hirip3<tm1.1(KOMP)Mbp>
- Hmga2 (high mobility group AT-hook 2): Hmga2<em1Sson>/Hmga2<em1Sson> PMID:34878116
- Ids (iduronate 2-sulfatase): Ids<tm1Muen>/Y PMID:17876721
- Kcna1 (potassium voltage-gated channel, shaker-related subfamily, member 1): Kcna1<mceph>/Kcna1<mceph> PMID:8995755
- Klf3 (Kruppel-like transcription factor 3 (basic)): Klf3<m1Cmhd>/Klf3<+> PMID:23874215; Klf3<Gt(XS0187)Wtsi>/Klf3<Gt(XS0187)Wtsi> PMID:23874215; Klf3<Gt(CH0516)Wtsi>/Klf3<Gt(CH0516)Wtsi> PMID:23874215
- Mbd5 (methyl-CpG binding domain protein 5): Mbd5<tm1.2Gxu>/Mbd5<tm1.2Gxu> PMID:23077600
- Mecp2 (methyl CpG binding protein 2): Mecp2<tm3.1Jae>/Y PMID:19225110
- Mlc1 (megalencephalic leukoencephalopathy with subcortical cysts 1 homolog (human)): Mlc1<tm1.1(KOMP)Vlcg>/Mlc1<tm1.1(KOMP)Vlcg>; Mlc1<tm1.1Vdk>/Mlc1<tm1.1Vdk> PMID:25382142
- Mmut (methylmalonyl-Coenzyme A mutase): Mmut<tm1Pai>/Mmut<tm1.1Mrb> PMID:27519416
- Mocos (molybdenum cofactor sulfurase): Mocos<em2(IMPC)Ics>/Mocos<em2(IMPC)Ics> PMID:35372998
- Nbea (neurobeachin): Nbea<Tg(GH1)240BNec>/Nbea<+> PMID:23153818
- Nfix (nuclear factor I/X): Nfix<tm1.1Rmg>/Nfix<tm1.1Rmg> PMID:18477394
- Pappa2 (pappalysin 2): Pappa2<tm1Lex>/Pappa2<tm1Lex> PMID:21586553
- Pcmt1 (protein-L-isoaspartate (D-aspartate) O-methyltransferase 1): Pcmt1<tm1Shs>/Pcmt1<tm1Shs> PMID:9482793
- Phf2 (PHD finger protein 2): Phf2<tm1.1Yima>/Phf2<tm1.1Yima> PMID:23274892
- Pik3r2 (phosphoinositide-3-kinase regulatory subunit 2): Pik3r2<em1Gldn>/Pik3r2<em1Gldn> PMID:32856318
- Pten (phosphatase and tensin homolog): Pten<tm1Rps>/Pten<+> PMID:19208814; Pten<tm1Engc>/Pten<tm1Engc> PMID:23475934; Pten<tm1Engc>/Pten<+> PMID:21343951
- Pura (purine rich element binding protein A): Pura<tm1Herm>/Pura<tm1Herm> PMID:22010047; Pura<tm1Herm>/Pura<+> PMID:22010047
- Rab39b (RAB39B, member RAS oncogene family): Rab39b<em1Jfch>/Rab39b<em1Jfch> PMID:32115408; Rab39b<em1Jfch>/Y PMID:32115408
- Selenbp1 (selenium binding protein 1): Selenbp1<tm1Hyama>/Selenbp1<tm1Hyama> PMID:23500078
- Sgta (small glutamine-rich tetratricopeptide repeat (TPR)-containing, alpha): Sgta<tm1.1Drmcr>/Sgta<tm1.1Drmcr> PMID:27358191
- Slc12a6 (solute carrier family 12, member 6): Slc12a6<tm1.1Garo>/Slc12a6<tm1.1Garo> PMID:22423107
- Slc6a4 (solute carrier family 6 (neurotransmitter transporter, serotonin), member 4): Slc6a4<tm1Kpl>/Slc6a4<+> PMID:19208814
- Smarca1 (SNF2 related chromatin remodeling ATPase 1): Smarca1<tm1.1Pick>/Smarca1<tm1.1Pick> PMID:22516202; Smarca1<tm1.1Pick>/Y PMID:22516202
- Spef2 (sperm flagellar 2): Spef2<bgh>/Spef2<bgh> PMID:21715716
- Spin4 (spindlin family, member 4): Spin4<em1Jbn>/Y PMID:36927955; Spin4<em2Jbn>/Y PMID:36927955
- Taok1 (TAO kinase 1): Taok1<em1Bcgen>/Taok1<+> PMID:37656623
- Tbc1d7 (TBC1 domain family, member 7): Tbc1d7<em1Hms>/Tbc1d7<em1Hms> PMID:35584673
- Tmem263 (transmembrane protein 263): Tmem263<em1Gww>/Tmem263<em1Gww> PMID:38241182
- Wwox (WW domain-containing oxidoreductase): Wwox<tm1Ria>/Wwox<tm1Ria> PMID:18487609; Wwox<tm1.1Mald>/Wwox<tm1.1Mald> PMID:19936220
